regulation of cytokine production involved in immune response
Homo sapiens, Harmonizome dataset GO Biological Process Annotations

Any process that modulates the frequency, rate, or extent of cytokine production that contributes to an immune response. (Gene Ontology, GO_0002718)

Link: http://amigo.geneontology.org/amigo/term/GO:0002718
Set type: biological process
Association: gene-biological process associations from curated gene annotations
Measurement: association by literature curation

Genes (51):
ANGPT1, APOA1, APOA2, ATG5, BCL10, BCL6, BST2, BTK, CD36, CD74, CLC, F2RL1, FCER1G, FFAR2, FFAR3, FOXP3, FZD5, GPRC5B, HMOX1, IFNA2, IFNB1, IL10, IL21, IRAK3, JAK3,
LILRB1, MALT1, MAP3K7, MIF, NOD2, PRKCZ, RSAD2, SASH3, SEMA7A, SPON2, TEK, TGFB1, TGFB2, TGFB3, TLR2, TLR4, TNF, TNFRSF14, TNFSF4, TRAF2, TRAF6, TRIL, TRPM4, VSIR, WNT5A,
XCL1
